thiamine-containing compound metabolic process
Xenopus tropicalis, Gene Ontology annotations

The chemical reactions and pathways involving thiamine (vitamin B1), and compounds derived from it.

Identifier: GO:0042723
Synonyms: thiamin and derivative metabolic process; thiamin and derivative metabolism; thiamin-containing compound metabolic process; thiamine and derivative metabolic process; thiamine and derivative metabolism; thiamine-containing compound metabolism
Parent terms: is a sulfur compound metabolic process; is a pyrimidine-containing compound metabolic process
Child terms with annotated genes: thiamine metabolic process (2); thiamine diphosphate metabolic process (2); thiamine-containing compound biosynthetic process (1)
Aspect: biological process
Evidence codes: IEA electronic annotation

Genes annotated directly (2):
- slc25a19 (solute carrier family 25 (mitochondrial thiamine pyrophosphate carrier), member 19): acts upstream of or within, IEA
- tpk1 (thiamin pyrophosphokinase 1): acts upstream of or within, IEA

Further genes annotated to more specific terms (1):
thtpa
